# glial cell differentiation

Organism: Macaca mulatta
Source: Gene Ontology annotations
Aspect: biological process
Evidence codes: IBA biological aspect of ancestor; IEA electronic annotation

The process in which a relatively unspecialized cell acquires the specialized features of a glial cell.

Genes annotated directly (2):
- DTX1 (deltex E3 ubiquitin ligase 1): involved in, IBA
- METRN (meteorin, glial cell differentiation regulator): involved in, IBA

Genes annotated directly: involved in, IEA (4):
CDH2, MMP24, NFIB, TUBA4A

Further genes annotated to more specific terms (76):
- ADGRG6 (adhesion G protein-coupled receptor G6)
- AGER (advanced glycosylation end-product specific receptor)
- ANO1 (anoctamin 1)
- APP (amyloid beta precursor protein)
- ARHGEF10 (Rho guanine nucleotide exchange factor 10)
- B4GALT5 (beta-1,4-galactosyltransferase 5)
- B4GALT6 (beta-1,4-galactosyltransferase 6)
- C5AR1 (complement C5a receptor 1)
- CDK5 (cyclin dependent kinase 5)
- CLU (clusterin)
- CNTN1 (contactin 1)
- CNTNAP1 (contactin associated protein 1)
- CSPG5 (chondroitin sulfate proteoglycan 5)
- CUL4B (cullin 4B)
- DAG1 (dystroglycan 1)
- DLL1 (delta like canonical Notch ligand 1)
- EIF2B1 (eukaryotic translation initiation factor 2B subunit alpha)
- EIF2B2 (eukaryotic translation initiation factor 2B subunit beta)
- EIF2B3 (eukaryotic translation initiation factor 2B subunit gamma)
- EIF2B4 (eukaryotic translation initiation factor 2B subunit delta)
- EIF2B5 (eukaryotic translation initiation factor 2B subunit epsilon)
- ERBB2 (erb-b2 receptor tyrosine kinase 2)
- ERBB3 (erb-b2 receptor tyrosine kinase 3)
- FA2H (fatty acid 2-hydroxylase)
- FGF10 (fibroblast growth factor 10)
- GPM6B (glycoprotein M6B)
- GPR157 (G protein-coupled receptor 157)
- GRB2 (growth factor receptor bound protein 2)
- GRN (granulin precursor)
- HES5 (hes family bHLH transcription factor 5)
- HRAS (HRas proto-oncogene, GTPase)
- IFNG (interferon gamma)
- IFNGR1 (interferon gamma receptor 1)
- LGI4 (leucine rich repeat LGI family member 4)
- MAP2K1 (mitogen-activated protein kinase kinase 1)
- MAPK1 (mitogen-activated protein kinase 1)
- MAPK3 (mitogen-activated protein kinase 3)
- MDK (midkine)
- METTL14 (methyltransferase 14, N6-adenosine-methyltransferase non-catalytic subunit)
- MIOS (meiosis regulator for oocyte development)
- MYOC (myocilin)
- MYRF (myelin regulatory factor)
- NCMAP (non-compact myelin associated protein)
- NDRG1 (N-myc downstream regulated 1)
- NR3C1 (nuclear receptor subfamily 3 group C member 1)
- NRROS (negative regulator of reactive oxygen species)
- NTRK2 (neurotrophic receptor tyrosine kinase 2)
- OLIG2 (oligodendrocyte transcription factor 2)
- PALS1 (protein associated with LIN7 1, MAGUK p55 family member)
- PI4KA (phosphatidylinositol 4-kinase alpha)
- PLEC (plectin)
- PLP1 (proteolipid protein 1)
- PMP22 (peripheral myelin protein 22)
- PRX (periaxin)
- PSEN1 (presenilin 1)
- PTPRZ1 (protein tyrosine phosphatase receptor type Z1)
- QKI (QKI, KH domain containing RNA binding)
- RAF1 (Raf-1 proto-oncogene, serine/threonine kinase)
- S100A9 (S100 calcium binding protein A9)
- SHH (sonic hedgehog signaling molecule)
- SIRT2 (sirtuin 2)
- SLC8A3 (solute carrier family 8 member A3)
- SOD1 (superoxide dismutase 1)
- SOS1 (SOS Ras/Rac guanine nucleotide exchange factor 1)
- SOX10 (SRY-box transcription factor 10)
- SOX11 (SRY-box transcription factor 11)
- SOX13 (SRY-box transcription factor 13)
- SOX4 (SRY-box transcription factor 4)
- SOX9 (SRY-box transcription factor 9)
- TENM4 (teneurin transmembrane protein 4)
- TGFB1 (transforming growth factor beta 1)
- TNFRSF1A (TNF receptor superfamily member 1A)
- TPPP (tubulin polymerization promoting protein)
- TREM2 (triggering receptor expressed on myeloid cells 2)
- VPS54 (VPS54 subunit of GARP complex)
- VTN (vitronectin)

Identifier: GO:0010001
Synonyms: glia cell differentiation; neuroglia differentiation
Parent terms: is a cell differentiation; part of gliogenesis
Child terms with annotated genes: microglia differentiation (5); Schwann cell differentiation (24); glial cell fate commitment (1); glial cell development (58); astrocyte differentiation (16); oligodendrocyte differentiation (28); radial glial cell differentiation (3)
